Gene set: acute hemorrhagic conjunctivitis
Species: Homo sapiens
Database: Harmonizome dataset DISEASES Text-mining Gene-Disease Association Evidence Scores
Description: A viral infectious disease that results_in inflammation located in conjunctiva, has_material_basis_in Human coxsackievirus A24 or has_material_basis_in Human enterovirus 70, which are transmitted_by contaminated fomites or transmitted_by contact with contaminated hands. The infection has_symptom vascular dilation, has_symptom eyelid edema, has_symptom photophobia, has_symptom redness of the eyes, has_symptom watering of the eye, has_symptom conjunctival congestion, and has_symptom superficial punctate epithelial keratitis. (Human Disease Ontology, DOID_11227)
Set type: disease
Association: gene-disease associations from automated text-mining of biomedical literature
Measurement: association by text-mining

Genes (18):
IFNA7 NR0B1 CD55 EVC CAV2 MTDH CASP6 SERPIND1 CXCL11 SELPLG WDFY2 LGALS7 IFNB1 MUC5B SPP1 CXCL10 IL1A HLA-B
